Biparietal Narrowing
Homo sapiens, Harmonizome dataset DisGeNET Gene-Phenotype Associations

A narrowing of the biparietal diameter (i.e., of the transverse distance between the protuberances of the two parietal bones of the skull). (Human Phenotype Ontology, HP_0004422)

Link: https://www.disgenet.org/browser/0/1/0/C1854418
Set type: phenotype
Association: gene-phenotype associations curated from genetic association studies
Measurement: genetic association by data aggregation from genome-wide association and other genetic association studies

Genes (60):
CEP41, NPHP1, KIF7, CUL4B, XRCC4, FAM149B1, TUBGCP4, AHI1, BRAF, KIAA0753, CEP290, TUBGCP6, CEP104, PTEN, SLC16A2, OFD1, SC5D, GATA4, HYLS1, DHCR7, PLK4, HRAS, TMEM231, ARMC9, KIF1A,
ANKRD11, B9D1, HNRNPU, MEIS2, MAP2K2, KIAA0586, ZNHIT3, INPP5E, CC2D2A, ZNF423, ARL3, TCTN3, CD96, KATNIP, PDE6D, MKS1, PIBF1, KLHL7, KRAS, CPLANE1, TCTN2, MAP2K1, NRAS, RPGRIP1L, CSPP1,
LIG4, TMEM67, TMEM216, TCTN1, TMEM138, ARL13B, MCOLN1, ASXL1, TMEM237, CEP120
